Organism: Arabidopsis thaliana
Source: miEAA, GO Annotations indirect mature

microRNAs (1):
ath-miR163

microRNA set: response to salicylic acid (GO:0009751)
